# positive regulation of myotube differentiation

Organism: Xenopus laevis
Source: Gene Ontology annotations
Aspect: biological process
Evidence codes: IEA electronic annotation; ISS sequence or structural similarity

Any process that activates, maintains or increases the frequency, rate or extent of myotube differentiation. Myotube differentiation is the process in which a relatively unspecialized cell acquires specialized features of a myotube cell. Myotubes are multinucleated cells that are formed when proliferating myoblasts exit the cell cycle, differentiate and fuse.

Genes annotated directly (5):
- atp11a.L (ATPase, class VI, type 11A L homeolog): acts upstream of or within, IEA
- atp11a.S (ATPase, class VI, type 11A S homeolog): acts upstream of or within, IEA
- mapk14.S (mitogen-activated protein kinase 14 S homeolog): acts upstream of or within, ISS
- rbm24.L (RNA binding motif protein 24 L homeolog): acts upstream of or within, ISS
- rbm24.S (RNA binding motif protein 24 S homeolog): acts upstream of or within, ISS

Identifier: GO:0010831
Parent terms: is a regulation of myotube differentiation; is a positive regulation of striated muscle cell differentiation
Regulates: positively regulates myotube differentiation
Child terms with annotated genes: positive regulation of skeletal muscle fiber differentiation (2)
